Organism: Homo sapiens
Source: miEAA, miRTarBase mature

microRNAs (92):
- hsa-miR-6514-5p
- hsa-miR-10a-5p
- hsa-miR-20b-5p
- hsa-miR-92a-3p
- hsa-miR-1234-3p
- hsa-miR-17-5p
- hsa-miR-373-3p
- hsa-miR-193b-5p
- hsa-miR-4251
- hsa-miR-4534
- hsa-miR-500b-3p
- hsa-miR-520c-3p
- hsa-miR-3934-5p
- hsa-miR-520h
- hsa-miR-640
- hsa-miR-6506-5p
- hsa-miR-302e
- hsa-miR-150-5p
- hsa-miR-588
- hsa-miR-4755-3p
- hsa-miR-4294
- hsa-miR-7107-5p
- hsa-miR-4735-5p
- hsa-miR-520d-3p
- hsa-miR-16-5p
- hsa-miR-6761-5p
- hsa-miR-526b-3p
- hsa-miR-4762-3p
- hsa-miR-4482-3p
- hsa-miR-6848-3p
- hsa-miR-372-3p
- hsa-miR-6778-3p
- hsa-miR-6777-3p
- hsa-miR-106b-5p
- hsa-miR-769-3p
- hsa-miR-519e-5p
- hsa-miR-3187-3p
- hsa-miR-1281
- hsa-miR-520e-3p
- hsa-miR-6843-3p
- hsa-miR-302d-3p
- hsa-miR-331-5p
- hsa-miR-4309
- hsa-miR-520a-3p
- hsa-miR-5589-5p
- hsa-miR-302b-3p
- hsa-miR-4775
- hsa-miR-6088
- hsa-miR-556-5p
- hsa-miR-4770
- hsa-miR-186-3p
- hsa-miR-197-3p
- hsa-miR-4731-5p
- hsa-miR-4303
- hsa-miR-138-2-3p
- hsa-miR-590-3p
- hsa-miR-4678
- hsa-miR-4716-5p
- hsa-miR-7159-3p
- hsa-miR-125a-3p
- hsa-miR-520b-3p
- hsa-miR-4708-5p
- hsa-miR-515-5p
- hsa-miR-6807-5p
- hsa-miR-378a-5p
- hsa-miR-302a-3p
- hsa-miR-619-5p
- hsa-miR-3198
- hsa-miR-548s
- hsa-miR-20a-5p
- hsa-miR-6131
- hsa-miR-302c-3p
- hsa-miR-5089-5p
- hsa-miR-512-3p
- hsa-miR-483-5p
- hsa-miR-8082
- hsa-miR-4329
- hsa-miR-4701-5p
- hsa-miR-4781-3p
- hsa-miR-5695
- hsa-miR-1303
- hsa-miR-519d-3p
- hsa-miR-106a-5p
- hsa-miR-4435
- hsa-miR-1289
- hsa-miR-519d-5p
- hsa-miR-764
- hsa-miR-449b-3p
- hsa-miR-143-3p
- hsa-miR-93-5p
- hsa-miR-3663-5p
- hsa-miR-520g-3p

microRNA set: POLR3A
